PFOCR Pathways 2023
Organism: Homo sapiens
Source: Enrichr
Each entry lists genes read from a pathway figure of a published paper.

ATF2, JUN, XIAP, FOS, TAB1 (PMC3944211 F1)
PFKL, TPI1, GPD1, PGK1, F2, ENO2 (PMC7836100 F2)
ECSIT, TBK1, IRF8, TAB3, TRAF3, DDX41, TAB2, TLR3 (PMC3945521 F7)
P2RY13, P2RY12, ICE2, IL16, IFNG, PELI1 (PMC7802409 F3)
IDH1, IDH2, FAS, PHGDH, GLS, ATR (PMC3946676 F1)
MTHFD2, SHMT2, MTHFD1L, SHMT1, MTHFD1, PHGDH (PMC3946676 F2)
ELOVL2, ELOVL5, GLA, FADS2, FADS1 (PMC3947295 F1)
SRC, GSK3B, APC, TCF4, MTOR, EGFR (PMC3947439 F1)
MTRR, MTHFR, F2, MTR, F3 (PMC3947785 F1)
CPO, ALAD, BOC, UROD, UROS (PMC3136693 F1)
TF, SMAD5, SMAD4, SMAD1, TRF, HFE (PMC3949417 F1)
SRC, APC, IRS1, BAD, GRB2 (PMC3949429 F2)
IL33, MYD88, TRAF6, IRAK1, IRAK4 (PMC3950548 F2)
MADD, EED, MRAS, PERP, MYC (PMC3951427 F12)
SMAD3, YAP1, SMAD2, SMAD4, BAX, CCN4, TBR1, CCN2 (PMC3952073 F4)
MYD88, IRF5, IRF3, TIRAP, CD14, TLR4 (PMC3952558 F2)
RHEB, PTEN, RICTOR, PDK1, MTOR (PMC3953715 F1)
CSF1R, CCR2, CD40, SIRPG, CCL5, CD47, CCR5 (PMC5480600 F3)
STAT2, IRF9, TYK2, JAK1, JAK2 (PMC3956502 F4)
EGR1, CDH2, STAT3, SH2B1, FGFR1, FGF1 (PMC3958036 F9)
SET, TBP, REST, MSN, BAX, TAP2 (PMC3958665 F6)
SMAD3, UNK, SMAD2, SMAD4, SMAD7 (PMC3959159 F1)
TG, DGAT1, LPL, FAS, GC, PCK1 (PMC3959161 F2)
ATG3, ATG10, ATG4B, ULK1, ATG7, ATG5, ATG12 (PMC5466160 F1)
COQ5, COQ4, C6, COQ2, COG5, COQ9, COQ7 (PMC3959571 F1)
IRS1, RHEB, PTEN, TSC2, TSC1 (PMC3960188 F1)
RHEB, STAT3, PTEN, TSC2, ULK1, TSC1, PDK1, SGK1 (PMC3960348 F1)
PTEN, TSC2, TSC1, PDK1, MTOR (PMC3960348 F2)
RHEB, PTEN, TSC2, TSC1, RICTOR (PMC3960487 F2)
C5, C6, C7, C9, TCN1, C2, C3 (PMC3960869 F2)
PLK1, MYC, ATM, LIG4, RBX1-PS, HIF1A, RBX1 (PMC7192953 F6)
POT1A, ATM, TPP1, HS3ST4, ATR, POT1 (PMC3961481 F1)
ACAN, COL2A1, SMPD3, BMP2, HAS2, COL10A1, SOX9, RUNX2 (PMC3961644 F8)
BMP2, SOX9, NFATC1, MSC, ATF4, RUNX2 (PMC3961774 F5)
MYD88, STAT3, IRF3, TYK2, JAK1, TLR4 (PMC3961794 F1)
PIGQ, GFPT1, OGT, GPI, HK2, GCK (PMC3961843 F1)
TRAF6, TAB3, TRAF3, TRAF2, TAB2, RELB (PMC3962044 F1)
TRADD, TRAF3, TRAF2, RIPK1, RELB (PMC3962044 F3)
CASP9, LRRK2, HTRA2, CASP3, TYR, KY, SNCA (PMC3962195 F1)
AR, CLCA1, RAC1, NOX1, CFTR, EEA1 (PMC3964016 F1)
